Gene set: impaired smooth pursuit
Species: Homo sapiens
Database: Harmonizome dataset HPO Gene-Disease Associations
Description: An impairment of the ability to track objects with the ocular smooth pursuit system, a class of rather slow eye movements that minimizes retinal target motion. (Human Phenotype Ontology, HP_0007772)
Link: http://compbio.charite.de/hpoweb/showterm?id=HP:0007772
Set type: phenotype
Association: gene-phenotype associations by mapping disease genes to disease phenotypes
Measurement: association by data aggregation

Genes (22):
- ATXN1 (ataxin 1)
- ATXN2 (ataxin 2)
- ATXN3 (ataxin 3)
- ATXN8 (ataxin 8)
- ATXN8OS (ATXN8 opposite strand lncRNA)
- CACNA1A (calcium voltage-gated channel subunit alpha1 A)
- EEF2 (eukaryotic translation elongation factor 2)
- FGF14 (fibroblast growth factor 14)
- INPP5E (inositol polyphosphate-5-phosphatase E)
- ITPR1 (inositol 1,4,5-trisphosphate receptor type 1)
- MAN2B1 (mannosidase alpha class 2B member 1)
- MRE11 (MRE11 double strand break repair nuclease)
- NOP56 (NOP56 ribonucleoprotein)
- PLA2G6 (phospholipase A2 group VI)
- POLR3B (RNA polymerase III subunit B)
- PRNP (prion protein (Kanno blood group))
- SACS (sacsin molecular chaperone)
- SPTBN2 (spectrin beta, non-erythrocytic 2)
- STXBP1 (syntaxin binding protein 1)
- SYT14 (synaptotagmin 14)
- TMEM216 (transmembrane protein 216)
- TSEN54 (tRNA splicing endonuclease subunit 54)
